# NONMMUG026423

Organism: Mus musculus
Source: miEAA, NPInter mature

microRNAs (7):
mmu-miR-181a-5p, mmu-miR-181b-5p, mmu-miR-181c-5p, mmu-miR-181d-5p, mmu-miR-28a-5p, mmu-miR-3473a, mmu-miR-882
